# Lake et al.Science.Ex1, Brain

Organism: Homo sapiens
Source: CellMarker 2.0
Tissue: Brain
Condition: normal

Marker genes (14):
- CCDC88C (coiled-coil and HOOK domain protein 88C): single-cell sequencing (PMID 27339989)
- CDH9 (cadherin 9): single-cell sequencing (PMID 27339989)
- GNAL (G protein subunit alpha L): single-cell sequencing (PMID 27339989)
- GPR83 (G protein-coupled receptor 83): single-cell sequencing (PMID 27339989)
- GREB1L (GREB1 like retinoic acid receptor coactivator): single-cell sequencing (PMID 27339989)
- HPCAL1 (hippocalcin like 1): single-cell sequencing (PMID 27339989)
- JAG1 (jagged canonical Notch ligand 1): single-cell sequencing (PMID 27339989)
- LAMP5 (lysosome associated membrane protein 5): single-cell sequencing (PMID 27339989)
- MDGA1 (MAM domain containing glycosylphosphatidylinositol anchor 1): single-cell sequencing (PMID 27339989)
- MN1 (MN1 proto-oncogene, transcriptional regulator): single-cell sequencing (PMID 27339989)
- NECAB2 (N-terminal EF-hand calcium binding protein 2): single-cell sequencing (PMID 27339989)
- PCDH8 (protocadherin 8): single-cell sequencing (PMID 27339989)
- PDGFD (platelet derived growth factor D): single-cell sequencing (PMID 27339989)
- SERPINE2 (serpin family E member 2): single-cell sequencing (PMID 27339989)

Cell Ontology: CL:0000540
Papers: Neuronal subtypes and diversity revealed by single-nucleus RNA sequencing of the human brain. Science (New York, N.Y.) 2016 (PMID 27339989)
